Organism: Homo sapiens
Source: Enrichr library Rummagene signatures
Set type: gene sets mined from supplementary tables of open-access papers
Resource: https://rummagene.com/

Labelled up (107):
ADAMTS7, ADCY1, AGO1, ALPK3, ANKRD52, ARAF, ASIC1, ASXL1, BAHCC1, BAZ1B, BBC3, CABP1, CAMKK1, CDC42BPG, CHMP7, CNTFR, COTL1, CTDP1, DBH, DCX, DGKB, EFNB1, EIF2B3, ELN, EPHA8,
ERC1, ETV6, FBXO46, FCHSD1, GABRA4, GAPVD1, GIGYF1, GRIA4, GRID1, GRIN1, GRIN2D, GRK2, HAPSTR1, HOXA11, IRS1, ITGA3, JPH4, KCNMA1, KCTD15, KDM6B, KIAA0930, KIF21B, KPNB1, L1CAM, LENEP,
LHFPL4, LRCH4, LSM12, MEX3A, MLEC, MLLT6, MTSS1, NMT1, NPAS2, NREP, NUMBL, OTUD5, PELI3, PFKFB4, PLEKHM1, RAB11FIP1, RFXAP, RGMB, RHO, RNF5, SBK1, SCUBE3, SERPINB8, SEZ6, SHMT2,
SLC6A8, SLITRK2, SMG5, SMOC1, SNX1, SORT1, SP1, ST8SIA4, STK35, STK38, STX17, SUPT16H, SYNDIG1L, SYNGR1, TIMP2, TMEM132E, TPPP3, TSPAN9, UBTF, USB1, USP9X, VTI1A, WBP1, WDR82, WNT11,
ZDHHC21, ZDHHC5, ZER1, ZNF280C, ZNF385A, ZNF609, ZNF740

Gene list: PMC2896697-425939.f1.xls-UP-hsa-mir-541
Study: PMC2896697
